# regulation of respiratory burst

Organism: Canis lupus familiaris
Source: Gene Ontology annotations
Aspect: biological process
Evidence codes: IEA electronic annotation

Any process that modulates the rate frequency or extent of a phase of elevated metabolic activity, during which oxygen consumption increases; this leads to the production, by an NADH dependent system, of hydrogen peroxide (H2O2), superoxide anions and hydroxyl radicals.

Genes annotated directly (2):
- NOXA1 (NADPH oxidase activator 1): involved in, IEA
- RAC2 (Rac family small GTPase 2): involved in, IEA

Further genes annotated to more specific terms (4):
CAMK1D, INS, JCHAIN, LBP

Identifier: GO:0060263
Parent terms: is a regulation of metabolic process
Regulates: regulates respiratory burst
Child terms with annotated genes: regulation of respiratory burst involved in inflammatory response (2); positive regulation of respiratory burst (4); negative regulation of respiratory burst (1)
